Organism: Homo sapiens
Source: CellMarker 2.0
Tissue: Lung
Condition: normal

Marker genes (1):
- Podoplanin: review (PMID 30816343)

Cell type: Cancer-associated fibroblast, Lung
Papers: Biological heterogeneity and versatility of cancer-associated fibroblasts in the tumor microenvironment. Oncogene 2019 (PMID 30816343)
